# zona incerta

Organism: Mus musculus
Source: Alliance of Genome Resources curated wild-type expression
Aspect: anatomical structure

Genes expressed here (53):
- Htr1a (5-hydroxytryptamine (serotonin) receptor 1A): (TS27, RNA in situ) PMID:16824687; (TS22, RNA in situ) PMID:16824687; 1 more
- Cntn5 (contactin 5): (TS28, immunohistochemistry) PMID:28346043; (TS28, RNA in situ) PMID:28346043
- Th (tyrosine hydroxylase): (TS28, immunohistochemistry) PMID:11588182
- Pitx2 (paired-like homeodomain transcription factor 2): (TS27, RNA in situ) PMID:9026314; (TS22, immunohistochemistry) PMID:12453462; 1 more
- Naa25 (N(alpha)-acetyltransferase 25, NatB auxiliary subunit): (TS26, immunohistochemistry) PMID:22101279; (TS22, immunohistochemistry) PMID:22101279
- Sst (somatostatin): (TS28, RNA in situ) PMID:8543156
- Htr1f (5-hydroxytryptamine (serotonin) receptor 1F): (TS27, RNA in situ) PMID:16824687; (TS24, RNA in situ) PMID:16824687; 1 more
- Dlx1 (distal-less homeobox 1): (TS24, RNA in situ) PMID:31872525; (TS22, RNA in situ) PMID:9347917; 1 more
- Ptprg (protein tyrosine phosphatase receptor type G): (TS24, RNA in situ) PMID:11306624
- Reln (reelin): (TS22, RNA in situ) PMID:9182958; (TS27, RNA in situ) PMID:9182958; 2 more
- Zbtb16 (zinc finger and BTB domain containing 16): (TS24, RNA in situ) PMID:7623123
- Ahi1 (Abelson helper integration site 1): (TS28, immunohistochemistry) PMID:18785627
- Bsg (basigin): (TS28, RNA in situ) PMID:9572580
- Dlx5 (distal-less homeobox 5): (TS23, RNA in situ) PMID:12948657
- Adcy2 (adenylate cyclase 2): (TS28, RNA in situ) PMID:16615126
- Esrrg (estrogen-related receptor gamma): (TS26, RNA in situ) PMID:11025225
- Uri1 (URI1, prefoldin-like chaperone): (TS28, immunohistochemistry) PMID:9878255
- Efna5 (ephrin A5): (TS25, RNA in situ) PMID:24036135; (TS23, RNA in situ) PMID:24036135
- Nkx1-2 (NK1 homeobox 2): (TS28, RNA in situ) PMID:10681422
- Six3 (sine oculis-related homeobox 3): (TS28, RNA in situ) PMID:15973738; (TS25, RNA in situ) PMID:15973738; 1 more
- Trerf1 (transcriptional regulating factor 1): (TS28, RNA in situ) PMID:12556907
- Dmrtb1 (DMRT-like family B with proline-rich C-terminal, 1): (TS28, RNA in situ) PMID:41630050; (TS26, RNA in situ) PMID:41630050; 1 more
- Epha4 (Eph receptor A4): (TS23, RNA in situ) PMID:24036135
- Prox1 (prospero homeobox 1): (TS26, RNA in situ) PMID:17117441; (TS22, RNA in situ) PMID:17117441; 1 more
- Lhx5 (LIM homeobox protein 5): (TS20, immunohistochemistry) PMID:11306624; (TS27, RNA in situ) PMID:11306624; 1 more
- Epha7 (Eph receptor A7): (TS23, RNA in situ) PMID:24036135
- Htr1b (5-hydroxytryptamine (serotonin) receptor 1B): (TS24, RNA in situ) PMID:16824687; (TS27, RNA in situ) PMID:16824687
- Jph4 (junctophilin 4): (TS28, RNA in situ) PMID:14559359
- Zfp462 (zinc finger protein 462): (TS26, RNA in situ) PMID:17207666
- Gad1 (glutamate decarboxylase 1): (TS26, RNA in situ) PMID:22627282
- Pax6 (paired box 6): (TS20, immunohistochemistry) PMID:11306624; (TS27, RNA in situ) PMID:11306624; 5 more
- Jph3 (junctophilin 3): (TS28, RNA in situ) PMID:14559359
- Olfm1 (olfactomedin 1): (TS27, RNA in situ) PMID:15927402
- Gprin1 (G protein-regulated inducer of neurite outgrowth 1): (TS27, RNA in situ) PMID:18729205
- Mef2a (myocyte enhancer factor 2A): (TS28, immunohistochemistry) PMID:9013788
- Naa20 (N(alpha)-acetyltransferase 20, NatB catalytic subunit): (TS26, immunohistochemistry) PMID:22101279; (TS22, immunohistochemistry) PMID:22101279
- Htr1d (5-hydroxytryptamine (serotonin) receptor 1D): (TS22, RNA in situ) PMID:16824687; (TS27, RNA in situ) PMID:16824687; 1 more
- Tubb3 (tubulin, beta 3 class III): (TS23, immunohistochemistry) PMID:29911180
- Epha5 (Eph receptor A5): (TS28, knock-in reporter) PMID:19326470; (TS27, knock-in reporter) PMID:19326470
- Map2 (microtubule-associated protein 2): (TS22, immunohistochemistry) PMID:22101279
- Prdm12 (PR domain containing 12): (TS28, RNA in situ) PMID:19050759
- Plp1 (proteolipid protein (myelin) 1): (TS27, immunohistochemistry) PMID:12966208
- Lhx1 (LIM homeobox protein 1): (TS27, RNA in situ) PMID:11306624; (TS24, RNA in situ) PMID:11306624; 1 more
- Dlx2 (distal-less homeobox 2): (TS24, RNA in situ) PMID:1687503
- Six6 (sine oculis-related homeobox 6): (TS28, RNA in situ) PMID:15973738; (TS27, RNA in situ) PMID:15973738
- Ebf2 (early B cell factor 2): (TS27, RNA in situ) PMID:22421355
- Pou3f3 (POU domain, class 3, transcription factor 3): (TS28, immunohistochemistry) PMID:8543156; (TS24, immunohistochemistry) PMID:8543156
- Cdh12 (cadherin 12): (TS28, RNA in situ) PMID:20723620
- Lmo4 (LIM domain only 4): (TS27, RNA in situ) PMID:10512198; (TS22, RNA in situ) PMID:10512198
- Arx (aristaless related homeobox): (TS24, RNA in situ) PMID:15682394; (TS24, RNA in situ) PMID:31872525
- Adam11 (a disintegrin and metallopeptidase domain 11): (TS28, RNA in situ) PMID:12088751
- Isl1 (ISL1 transcription factor, LIM/homeodomain): (TS27, RNA in situ) PMID:11306624; (TS24, RNA in situ) PMID:11306624; 2 more
- Msi2 (musashi RNA-binding protein 2): (TS28, immunohistochemistry) PMID:11588182

Identifier: EMAPA:35930
Parent terms: part of prethalamus
